# SAMD4A

Organism: Homo sapiens
Source: miEAA, miRTarBase mature

microRNAs (43):
hsa-miR-124-3p hsa-miR-1305 hsa-miR-1911-3p hsa-miR-1915-3p hsa-miR-301a-5p hsa-miR-301b-5p hsa-miR-3140-3p hsa-miR-3158-3p hsa-miR-345-5p hsa-miR-3692-5p hsa-miR-375-3p hsa-miR-377-3p hsa-miR-379-3p hsa-miR-3909 hsa-miR-3918 hsa-miR-411-3p hsa-miR-4269 hsa-miR-4427 hsa-miR-4640-5p hsa-miR-4645-5p hsa-miR-4673 hsa-miR-4680-3p hsa-miR-4685-5p hsa-miR-4714-5p hsa-miR-4726-5p
hsa-miR-5187-3p hsa-miR-548an hsa-miR-556-3p hsa-miR-6071 hsa-miR-617 hsa-miR-626 hsa-miR-6505-3p hsa-miR-6715b-5p hsa-miR-6764-5p hsa-miR-6815-3p hsa-miR-6828-3p hsa-miR-6837-5p hsa-miR-6852-3p hsa-miR-6870-3p hsa-miR-6876-3p hsa-miR-6895-5p hsa-miR-8485 hsa-miR-93-3p
